Disease: spondylometaphyseal dysplasia Sedaghatian type
Species: Homo sapiens
Database: Alliance of Genome Resources disease annotations
Description: A spondylometaphyseal dysplasia characterized by neonatal lethality, severe metaphyseal chondrodysplasia with mild limb shortening, platyspondyly, delayed epiphyseal ossification, irregular iliac crests, pulmonary hemorrhage, severe hypotonia and cardiorespiratory problems that has material basis in homozygous or compound heterozygous mutation in the GPX4 gene on chromosome 19p13.3.
Identifier: DOID:0112298
Synonyms: Lethal Metaphyseal Dysplasia; Metaphyseal Chondrodysplasia, Congenital Lethal; Sedaghatian Chondrodysplasia; SMDS
Parent terms: is a autosomal recessive disease; is a spondylometaphyseal dysplasia
Evidence codes: IAGP association of genotype and phenotype

Associated genes (1):
- GPX4 (glutathione peroxidase 4): implicated, IAGP
